Organism: Homo sapiens
Source: GenCC gene-disease validity submissions

Genes (1):
- ACTN2 (actinin alpha 2): moderate (autosomal dominant, Ambry Genetics); strong (autosomal dominant, Labcorp Genetics (formerly Invitae)) PMID:30701273

Disease: myopathy, congenital, with structured cores and z-line abnormalities
Identifier: MONDO:0032852
